Gene set: ZR7530 BREAST
Species: Homo sapiens
Database: Enrichr library Cancer Cell Line Encyclopedia
Set type: genes highly expressed in a cancer cell line relative to other lines
Resource: https://portals.broadinstitute.org/ccle/home

Genes (228):
RAD21-AS1, CASC16, HCAR1, IQGAP3, KIAA1210, KIF12, HLF, MRPL45, CYP4Z2P, ZHX1, ZNF652, CX3CL1, GLYATL1, CCDC125, SLC25A16, IGFBP5, MAPK10, TGFB3, RASD1, FAAH, SEC16A, DYNLRB2, TFAP2B, SELE, FSIP1,
LOC100506907, SILC1, HID1, CSAD, EGF, MSMB, LOC100131347, C2orf72, GGPS1, BPIFB6, NCOA2, ENY2, HOXC12, CLEC3A, CHRM1, LMTK3, WDR26, SEC23IP, TMPRSS2, HHIPL2, RNF39, CREB3L4, PIP4K2B, CAPN8, LRRN2,
CTNND2, BPIFA4P, HOXC11, PLEKHS1, HDAC11, LRFN2, EPB41L4A, ZNF587, ENPP5, BPIFB1, ANKRD30A, TUBAL3, GRB7, IGSF5, LOC100507316, BLTP2, SRCIN1, PREX1, VMA12, CAPN9, SCGB1D2, SCGB2A1, CPEB3, LOC283588, SLC13A2,
PHF20L1, CACNA1D, STARD3, WNK4, RGS11, TMEM86A, DEGS2, ARFGEF3, ZNF233, CRNKL1, SOCS7, APPBP2, TTC36, CCDC149, NUFIP2, SIPA1L3, JAKMIP3, CPNE4, LOC286467, GPC5, ARFIP2, EPB41L4A-DT, ALDH3B2, CNGA1, UGT2B17,
KLHDC7A, LOC100507378, SLC4A8, NXNL2, ANKRD30B, DOP1B, YIPF1, SLC24A3, CALML5, C5AR2, SPMIP5, TBX3, VPS28, PIGS, MAB21L4, LOC100128098, MIEN1, ZG16B, VIPR1, POLDIP2, PNPLA7, BCAS1, MIA3, TRIL, MS4A7,
CAPN13, PRLR, FMOD, TLR5, CALCOCO2, UTP23, APOD, CRISP3, MMP26, LOC100652860, PSMB3, NFE2L1, SLC45A4, NAA20, SOD3, AZGP1, ARHGAP35, KIF16B, LOC440434, TRIM3, LOC100505576, SLC25A18, SPDEF, ADGRV1, CWC25,
ESR1, LOC401052, SYCP2, MAGI3, VEZF1, OTOR, LINGO1, AGR3, KMO, MLLT6, PDXDC1, ZNF552, ELAPOR1, TRAPPC9, TDRD1, PDZD2, LOC100128511, CISH, UNC119, BPIFB4, SLC44A4, PDK2, HOXB4, ABCC11, PRELP,
SLC46A1, MIR29C, CISD3, BPIFB2, ACACB, AR, CACNG4, ROR2, MUC2, RIPOR3, PCGF2, HOXB3, NECTIN4, MMEL1, CNTN3, GLI4, PPM1D, HOTAIR, SDF2, NXPH1, BNIPL, SYT7, ERBB2, MPP7, PRODH,
PRRT3, SCGB2A2, SRARP, UBE2Z, DIO1, ETNK2, RIMS1, NOD2, ENPP1, HMGCS2, RNF19A, PGAP3, TFF1, LRRC31, CLMN, PIP, ZNF696, TRPS1, TFF3, LOC338817, ITPKC, FAIM2, ZFP41, PSCA, MRPL13,
CYP2B7P, EBAG9, SNX11
